TTYH2 IDG ionchannel ARCHS4 coexpression
Homo sapiens, Enrichr library ARCHS4 IDG Coexp

Set type: genes whose expression correlates most with the named gene across public RNA-seq samples
Resource: http://amp.pharm.mssm.edu/archs4

Genes (299):
ABCA2, ABR, ACAP3, ADAM11, ADAM22, ADARB2, ADCYAP1R1, ADD1, ADGRB1, ADGRB2, ADORA1, AGAP2, AIFM3, AK5, APBA2, APBB1, APC2, APLP1, APOD, AQP4, ARHGEF25, ARHGEF4, ARNT2, ASPNAT, ASTN1,
ATP1A2, ATP1A3, ATP1B2, ATP2B2, B3GAT1, BAALC, BCAN, BCAS1, BIN1, BRSK1, BRSK2, BSN, CA11, CABP1, CADM3, CADM4, CALM3, CAMK2A, CAMK2B, CAMKK2, CAMTA2, CARNS1, CASKIN1, CDK18, CEND1,
CERCAM, CERS1, CHADL, CLDND1, CLIP2, CLIP3, CLSTN1, CLSTN3, CNDP1, CNP, CNTN2, CNTNAP1, CNTNAP4, CORO2B, CPLX1, CPLX2, CRTC1, CRYAB, CSPG5, CTNND2, DAAM2, DBNDD2, DDN, DENND5A, DIRAS2,
DLG4, DNAJB2, DNAJC6, DNM1, DSCAML1, DTNA, EFHD1, ERMN, ETNPPL, FA2H, FAIM2, FAM131B, FAM163B, FAM168A, FAM219A, FGF1, FMNL2, FOXS1, GAB2, GABBR1, GABRD, GAS7, GDF1, GDI1, GFAP,
GJC2, GLUL, GNAO1, GNG7, GPIHBP1, GPR162, GPR37, GPR37L1, GPR62, GPRC5B, GRIN1, GRIN2C, HAPLN2, HCN2, HDAC11, HHATL, HIP1R, HIPK2, HPCAL4, HSPA2, IGSF8, IL17D, IQSEC1, IQSEC2, IQSEC3,
ITM2C, ITPK1, ITPKB, JAKMIP3, JPH3, JPH4, KAZN, KCNA2, KCNH3, KCNJ10, KCNJ9, KCNQ2, KCNT1, KIAA0513, KIAA1755, KIF1A, KIF5A, KIFC2, KNDC1, LCNL1, LGI3, LGI4, LHPP, LMTK1, LMTK3,
LRIG1, LRP4, LYNX1, MAP1A, MAP3K10, MAP6D1, MAPK4, MAPK8IP1, MAPK8IP2, MAPK8IP3, MAPRE3, MAPT, MBP, MCF2L, MDGA1, MINK1, MOBP, MOG, MT3, MTSS2, MTURN, MYRF, NACC2, NCDN, NCS1,
NDRG2, NDRG4, NFASC, NFIX, NGEF, NKX6-2, NPTXR, NRGN, NRXN2, NTSR2, NXPH3, NYAP1, OLIG1, OLIG2, OPALIN, OTUD7A, PACS2, PACSIN1, PADI2, PAQR6, PAQR8, PCDHGC3, PDZD4, PEX5L, PHF24,
PHLDB1, PHYHIP, PIP5K1C, PKD1, PKP4, PLEKHB1, PLEKHH1, PLEKHM2, PLP1, PLXNB3, PMP2, PNMA8B, PPFIA4, PPP2R2C, PRKAR1B, PRR18, PSD, PSD2, PTGDS, QDPR, QKI, RAB11FIP4, RAB3A, RAB6B, RALGDS,
RAPGEF4, RAPGEF5, RASGRF1, RASSF2, RHOB, RIMS3, RP5-1187M17.10, RPH3A, RUNDC3A, S100B, SCAMP5, SCD5, SCN1B, SEC14L5, SECISBP2L, SEPTIN4, SEPTIN5, SEPTIN8, SIK3, SIRPA, SLAIN1, SLC12A5, SLC17A7, SLC22A17, SLC25A18,
SLC25A23, SLC5A11, SLC6A17, SLC6A7, SLC8A2, SNAP25, SNCB, SNN, SNPH, SORT1, SOX8, SPARCL1, SPOCK2, SPTBN4, SRCIN1, STMN3, STX1B, STXBP1, SV2B, SYN1, SYN2, SYNGR1, SYP, SYT11, TEF,
THRA, TMEM144, TMEM151A, TMEM151B, TMEM235, TMEM278, TMEM59L, TNK2, TNR, TOM1L2, TP53INP2, TPPP, TRIM9, TSC22D4, TTBK1, TUBB4A, UGT8, UNC5A, VAMP2, VXN, WBP2, ZBTB47, ZCCHC24, ZNF488
